Organism: Aspergillus nidulans FGSC A4
Source: Gene Ontology annotations
Aspect: molecular function
Evidence codes: IEA electronic annotation

Genes annotated directly (1):
- ANIA_00958 (MIF domain protein): enables, IEA

GO term: dopachrome isomerase activity
Catalysis of the reaction: L-dopachrome = 5,6-dihydroxyindole-2-carboxylate.
Identifier: GO:0004167
Synonyms: dopachrome delta-isomerase activity
Parent terms: is a intramolecular oxidoreductase activity, transposing C=C bonds
